Set: RPS6KA2 human kinase ARCHS4 coexpression
Species: Homo sapiens
Database: Enrichr library ARCHS4 Kinases Coexp
Set type: genes whose expression correlates most with the named gene across public RNA-seq samples
Resource: http://amp.pharm.mssm.edu/archs4

Genes (299):
SELENON, CLIC4, RIPOR1, CSRP1, COL12A1, DLGAP4, HSPG2, SCARB2, TTYH3, MYO1C, FOXC2, TOM1L2, COL5A1, MEDAG, LZTS2, SH3PXD2A, PCDHGB5, PAMR1, PIP5K1C, THBS2, CAV1, CDH11, CD81, FBLN2, LAMB2,
SPARC, SORBS3, CYBRD1, LAMA2, RRAS, RTN4, NDST1, ARHGAP23, LTBP3, LAMP1, ARHGEF25, EVI5L, LTBP1, CKAP4, TLN2, BGN, AC255361.1, LOXL1, SH3BP4, TNS2, HDLBP, MRGPRF, VAT1, NFIX, ZBTB47,
ARHGEF17, UBTD1, SPOCK1, MGLL, BMP1, ITGA7, MAP4, COL1A2, DAPK3, ZC3H7B, EXT1, ZCCHC24, ITGB5, QSOX1, DKK3, PLEKHM2, CYTH3, ECE1, SPTBN1, NFE2L1, SNED1, LAMB1, LLGL1, SYNPO, SKI,
PXDC1, BCAR1, SMPD1, SLC39A13, SORT1, COL1A1, IGFBP7, PALM2AKAP2, LTBP4, ATN1, LPAR1, COL6A3, MXRA7, GAS6, SOD3, TNS3, ZBTB4, MAP1A, NID2, BOK, TAOK2, LOXL2, SSC5D, MEGF8, SRPX,
ADAM33, GPC1, FKBP10, VWF, JCAD, C1QTNF1, VASN, EHD2, ITGA5, NUCB1, PALLD, CDH5, CERCAM, TIMP2, CDC50A, TBC1D16, FAM219A, LGALS1, ADGRF5, DAAM2, RAB11FIP5, CREB3L1, PHLDB1, MPRIP, LYNX1,
LTBP2, COL8A1, ATP2A2, SAMD4A, MICAL2, ADGRA2, NFIC, FSTL1, TRAM2, IL1R1, MMP14, PKD1, PACS2, ZHX3, COL16A1, MXD4, COPZ2, DNAJB2, ROBO4, CCDC80, PLPP3, ABCA3, PODN, ABL1, MYH9,
CD151, TPM4, DLC1, EMILIN1, RECK, EVC, COL4A2, ADAMTS1, PCDHGC3, RHBDF1, SVEP1, SNX33, ADAMTS2, SASH1, CDC42BPB, NISCH, HEG1, IL6ST, CTIF, ADAMTSL1, ENG, CD276, DCN, SYDE1, CCN2,
NACC2, PRRX1, ATP2B4, LOX, TRIM8, LAMC1, KIF1C, MCAM, CNTNAP1, IGFBP4, CLSTN1, FN1, CLIP2, NRP2, PTGDS, FAM20C, CEMIP, PLXND1, GASK1B, ITGA11, PLXNA1, AMOTL2, CUEDC1, TWIST2, TGFBR2,
CRTAP, AP2A2, ACVRL1, ARHGAP31, CNOT12, PLOD1, NBL1, ITGBL1, MRAS, MMP2, MFAP4, C1R, TSPAN9, CRIM1, ITGAV, PTK7, FBLN5, RTL8C, PTPRM, CYB5R3, FBN1, SLIT3, PRKACA, H6PD, TNS1,
NRP1, MTSS2, NIBAN2, DCTN1, EPAS1, CD248, PARVA, GNB1, SCARA3, THBS1, ADD1, NCS1, COL6A2, PTX3, CHST1, LAMA4, P3H3, DAB2IP, MXRA8, ABR, CALD1, MAPK8IP1, SERPINH1, PXDN, ANGPTL2,
TMEM119, RCN3, ZNF358, KIRREL1, BACE1, DOCK1, HTRA1, CALCOCO1, SDF4, DMPK, PTPRB, MRC2, TMEM184B, LRRC32, COL6A1, HSPB6, OSMR, PLXNB2, PDGFRB, PDGFRA, THY1, NTN4, ADAMTS7, NID1, SPTAN1,
TMTC1, CAVIN1, CHPF, PTGIS, THRA, AFAP1, TSPAN4, RUSC2, RHOQ, FKBP9, APP, EFEMP2, KANK2, TAGLN, SH3PXD2B, CD99L2, GDI1, MYL9, PCOLCE, PCDHGA12, SCARF2, EFEMP1, MAP7D1, DDR2
